Transcription factor: SALL4 (spalt like transcription factor 4)
Species: Homo sapiens
Database: ChEA3 tissue library, osteoblast
Content: genes co-expressed with the factor in samples of this tissue

Co-expressed genes (299):
BEST1 GLB1L3 ACSF3 ALPK1 C2 ACTR3C RRN3P3 PLEKHA5 NBPF9 PLEKHM1P1 ENOSF1 TMEM236 ABCA9 KCNJ15 ACACB ANKS3 ZNF493 ZNF500 CCDC142 SZT2 DLEC1 DUXAP9 MROH1 CTD-2554C21.2 ATF7IP2
NF1P4 CIITA SLC35F6 MORN1 ABCB5 ADGRE2 AC009477.7 SLC26A1 SPEF2 LPAL2 MCOLN3 WTIP DNHD1 PEX26 SPECC1 ODAD1 MAGI2 ANKRD20A5P CSPG4P10 ZNF814 CCL16 AC109344.1 ZNF208 HYDIN PTPN20
ZNF99 MARVELD2 COL10A1 MTRNR2L2 CSPG4P12 FLCN SFXN5 CFAP69 CCDC40 DNM1P51 ITGB8 FAM227A SPATA13 NAV3 EFCAB12 KLHL3 RP11-252A24.2 CARS2 NXNL2 SLC27A1 RAP2B RPL31P20 DNAH6 DDO AMDHD2
SELENOP RP11-386I23.1 H2BC18 RP11-482L11.1 MTRNR2L6 SFT2D2 RP11-1023L17.2 CIAO2AP1 NDUFB9P1 NPC1 ODF2L EYS CPT2 UBE2FP2 MTRNR2L3 GOLGA2P5 H2BC15 AC008072.1 ZNF562 MTARC1 KCNK15 CD6 CTCFL RP11-452D2.2 ABCC9
C5AR2 GUSBP2 PCNX2 RP11-496I2.5 LINC00680 ABCC13 HMGB1P23 MLYCD PATE4 PDXK ADAM32 ZNF430 CRYBG1 ELOA3P APOL1 ABCA6 ERVW-1 ZNF385C PTPRS DIPK2B APOL4 H2BC6 USP54 LONRF2P1 RP11-467I20.4
PKD2L2 SCAND2P ANKRD30B AL589743.1 ANKRD36BP2 BHMT CYB5R5 KCP CTD-2192J16.20 MRNIP STAT2 DNAH7 INSL6 FGF13 KATNBL1P2 RP11-231P20.6 ARHGEF28 RP11-124L9.2 DUXAP8 PPP1R37 TTYH1 ARHGAP27 IL16 ZNF471 DNAI4
ZNF8 ONECUT3 IRGQ SCART1 RP11-384L8.2 ZNF431 CUL9 NCMAP TAC4 ZFYVE26 ARMC9 CTD-2110K23.1 NRSN1 ARHGEF3 MPV17L STMND1 MRPS21P7 PARP15 ARHGAP15 LA16C-60H5.7 ZBTB3 DNM1P33 NEK10 PLA2G10 RP11-455G16.1
MTRNR2L8 CFI ZSWIM1 CCDC198 UBE2D3P3 MYH7B B4GALNT2 MEGF11 SLC1A6 VENTX FLJ42102 RP11-1J11.1 DNAJC19P6 RHOBTB3 VSIG10 MDM4 SERPINA10 Z97634.3 WDR81 FBXO15 ZNF483 SMAD2 LRRC37A2 UNC5C NINL
ACSM2A EML2 RP11-346C16.6 CSMD3 ACSM5 ASPA FAM186A KATNAL2 HTRA4 CPSF4 IRX3 EFCAB3 RP11-226E21.4 RP11-9J18.1 YBX1P7 ABCA7 RP11-551L14.4 RP11-974F13.5 MARCKSL1P2 RP11-568K15.1 SMIM5 RP11-320P11.1 RILPL2 ANKLE1 ADH4
ZNF26 PCDHGB8P PPEF2 TTC16 AC011242.5 FER1L5 FBXO32 DIP2C-AS1 RPS2P44 CTC-479C5.12 IGSF6 IBSP RPL29P25 RP11-749H20.3 RP11-175B9.2 POU5F1B PLLP RP11-19G24.2 EVC2 ESCO1 OTUD4P1 CROCCP2 TBC1D2 AKR1B15 SLC28A2
TSC1 CTD-2017C7.3 UBAP1L UPK3B SLC6A20 NOL9 SLC38A6 RPL26P20 RP11-32P22.1 CAPS2 RP11-98J23.1 BMS1P22 CCDC122 FMO3 ZNF333 CATSPERT ALDH6A1 LPIN1 ABCC3 C2orf81 HMGN1P12 GRAMD4P7 INMT SNX29P2 RP11-146E13.5
ZNF557 ACSS3 MTRNR2L1 PDE6A AGO3 RP11-296A18.5 STK31 INPP5B ALOX12P2 AL365202.1 NBPF19 SERINC5 FRRS1 HYPK FAM9B C2orf68 AP000347.2 ZNF442 RNF115 TNRC6B C4BPB STARD9 PTGR2 TTC8
